# X-linked immunodeficiency with magnesium defect, Epstein-Barr virus infection, and neoplasia

Organism: Danio rerio
Source: Alliance of Genome Resources disease annotations
Evidence codes: IEA electronic annotation

A T cell deficiency that is characterized by CD4 lymphopenia, severe chronic viral infections, and defective T-lymphocyte activation in males and has material basis in X-linked inheritance of mutations in the gene encoding magnesium transporter-1 (MAGT1).

Associated genes (1):
- magt1 (magnesium transporter 1): implicated via orthology, IEA based on MAGT1 (Hsa)

Identifier: DOID:0080319
Synonyms: XMEN
Parent terms: is a lymphoproliferative syndrome; is a X-linked recessive disease; is a disease of cellular proliferation; is a Epstein-Barr virus infectious disease; is a autoimmune disease; is a lymphopenia; is a combined T cell and B cell immunodeficiency
